superficial stratum of the PBC
Mus musculus (genes given as human orthologs), Harmonizome dataset Allen Brain Atlas Adult Mouse Brain Tissue Gene Expression Profiles

Set type: tissue
Association: gene-tissue associations by differential expression of gene across tissues
Measurement: gene expression by in situ hybridization

High expression (452):
WDR54, EIF2AK2, GJA5, HTRA4, TAMM41, ZCCHC4, RPGRIP1L, HIGD1A, ERH, PPP2R5B, OAS2, CLEC4M, DRD5, IFTAP, TMEM150B, ITIH4, PLPP4, LILRB4, ADORA3, MCOLN3, FIRRM, NSUN4, MMS22L, PTH, KRT39,
TSPO2, ME1, APOH, NFE2L3, CCDC6, ADNP, TBP, SPATS1, PHTF1, PCGF3, SALL2, ROBO3, FCHSD1, DNTTIP1, RHOBTB1, AGK, PNCK, KRT40, PXK, CCT8L2, RC3H1, NAP1L5, NOP14, METTL16, SF3B4,
CRYGB, ZMAT1, PARD3B, JMJD6, SCRG1, FAM221B, TBC1D15, ERRFI1, CALCB, KCNK5, UPK2, MGAT4C, SOCS5, ELP5, SIMC1, ZBTB44, UPK1A, IL40, ZKSCAN1, SMARCAL1, C5AR2, STAG2, IL10RA, CIMIP4, ZNF449,
TMX4, ZNF335, FTO, KLK10, NUDT2, GJD3, MADD, TM9SF2, ATXN7, OPTC, FKBP8, GPR68, MAP7D3, AP5Z1, PTPN21, TCF7L1, NAE1, RBM8A, CENPC, PCYT2, DNAJC12, MAGEA10, RIPOR3, UBD, IRX3,
RCE1, MAGEE2, SQLE, ENPP4, NUP210L, TOP1MT, DTNB, SPDEF, ZMYM1, FARSA, GPR39, ATP9A, MIPOL1, OR2AG1, RARS2, PARP12, VSX1, BRMS1, OR51I1, CYB5R2, COXFA4L2, TNNI3, KANSL3, FABP2, C3AR1,
S100A3, NCAM1, ARHGDIB, OTUD6B, CFAP184, HMGXB4, CFAP410, RERE, WDFY2, KLHL1, FBXO24, ZNF646, ARMCX1, PSIP1, RUNDC3B, ANKRD16, BEGAIN, S100A1, SARNP, SLC35E1, PTPRE, RPS20, BCLAF1, KRT79, PHF12,
ENAM, TREML1, PCED1A, TRIM14, ZNF266, FXN, ABCC10, TMX3, LOC100129924, ZNF526, RSBN1, CCPG1, FLYWCH1, GIGYF2, LRRC75B, TRPM8, OR5AR1, NSUN3, WNK4, SLC6A17, CLDN17, CTR9, FOXP3, CDK6, WTAP,
RANBP6, ZNF212, RNF25, PCDHB3, TUBE1, ZNF219, FBXL2, NHLRC3, EIF3E, SPATA46, SEM1, ZMIZ1, CPM, POF1B, NFAT5, PRR5L, TIGD5, B3GALNT2, AIRIM, LPCAT2, CLCA4, SNRPD1, MSANTD1, TJP2, ERI2,
LRIF1, SPATS2L, MOCS3, POU4F2, CFL1, SLC35D3, SYT5, TMEM222, PIK3R2, ZNF569, LTBP1, DCAF15, ST8SIA2, ETFBKMT, PFKFB2, PCDHGA8, RBM12, CXXC4, PCDHGB5, VPS37D, CDX4, RICTOR, NOL9, MEX3C, THRAP3,
ANKDD1B, EXPH5, MS4A1, ACOT2, NR6A1, SVEP1, FAM32A, PNN, MTA3, ST8SIA6, FKBP10, TRADD, SLC26A3, HBEGF, CXCR3, ARPC5L, RECQL, PCP2, PROX2, SOCS4, FMO2, SERPINE1, DGKZ, POLR3D, IRX4,
BLNK, HERPUD2, GPANK1, MAF1, PTHLH, POLG2, SETD1A, ITPRIPL2, FOXR2, PRKG1, PTOV1, DIPK2A, APOOL, KMO, KRT26, CEP57L1, CPVL, GNG13, TMEM91, THOC1, ADAMTS2, HDAC2, CCDC171, CPXM2, CBLN1,
DHRS1, ATP1B2, ITPRID1, SLC9A3, ARL4C, CEP295NL, WDR59, RHBDL2, CADM3, PRR29, VTN, KLF8, CEP295, SRGAP2, ZFYVE1, GSC, POLR3GL, PDZK1, NEUROD1, PAM, ZNF551, FHIT, REV1, TSC1, FCHSD2,
CR1L, RAD54B, CCSER2, SH3TC2, PXN, KLF11, C5orf46, OTOP3, TARDBP, TSKS, OSER1, NOG, FAIM, SYNDIG1, EPB41L4A, GLP2R, NTAN1, PBX3, ASRGL1, POR, CEP76, SAT1, PLA2G2F, TPRG1L, BANF1,
RHPN2, SMG1, FAM107A, DDX6, LRRC24, LYPD5, PRPF8, CCDC63, CAVIN3, ARFGEF2, PTPMT1, GCM1, LALBA, XAF1, MYF6, GFI1, ATP2B3, SAFB2, MAX, RRN3, EMID1, NKAIN1, GJB5, PCDHGC4, TERF2IP,
HMCN1, GPR63, TREH, CWF19L2, UTP11, TTLL5, DDX17, GAREM2, CITED1, PWWP3B, UGT1A4, PTPRC, ORAI3, BMPR1A, RAMAC, SPATA22, ATP6V1B1, RPS4Y1, RND3, NYAP1, ODF2, EPC2, TMEM132C, RRP1B, CD300A,
C6orf136, LILRA5, EN2, CRTAM, APPL2, ATP2A3, CFAP20, PPP1R3G, ETF1, PHACTR3, INKA1, MS4A3, EIF4E, C8A, B3GNT5, RWDD1, EDNRA, ACKR3, POGK, SLC1A6, CSF3R, PRKAA1, SOS1, ITGA9, MRFAP1,
MTUS1, TRPC3, MTSS2, SLC22A4, ST3GAL2, GEMIN8, SMAD2, WFDC8, RERG, C1orf21, SPIDR, MMP28, RAB9B, UEVLD, PLIN3, P2RY13, BCAS1, ALDH1A2, MARVELD3, IL25, TMEM174, CITED2, CYP20A1, RASA3, GRID2,
ANAPC11, PUF60, DMRTC2, ZNF483, LOC100507656, RPS8, MYORG, WDR41, HBP1, LY6G5C, DUSP12, ZNF583, CEP290, RALGDS, ELL, TIMP4, RNF19B, PDRG1, DIDO1, HIBCH, SLC39A7, COL18A1, COMMD7, PKMYT1, FGF7,
UPP2, PSPC1

Low expression (332):
CLEC4G, WDR74, SLC25A32, SCN7A, REC114, NKAIN2, KCNH6, TLR9, IL12RB1, HSF2, GP6, FARS2, WDR86, OR2T6, ANKRD28, RNF186, COQ8B, SSPN, QPRT, MUSK, COMMD3-BMI1, CD46, MAPK1IP1L, ALKBH3, CASP8AP2,
AZIN1, MKRN1, PCDH9, NEK8, UTP18, LTF, SLC26A2, C12orf60, TMEM161B, GUCY2C, GEMIN5, GRHL2, CCDC182, BTK, SOCS6, MICU2, CYTH2, NEK5, TIMM22, PIK3C2A, PPP1CA, OR4C45, OR4M1, MRPS23, ATP6V1E1,
EXOC7, TRAK2, AP1G1, CCDC78, MCM2, OR6F1, FOXG1, C10orf62, DAPL1, SHMT1, F13A1, COP1, SLC35B3, TAPBPL, BBOX1, VKORC1, RPS6KA2, RIOK1, EFCAB7, RSPH3, LRRC57, CENPO, ZDHHC4, CEP70, HEBP2,
UGT3A1, PELI1, PPP1R9A, C14orf39, IBA57, POLR3C, DPYD, PLAC1, PRPH2, FAM53A, OR56A3, PRRX1, MAGT1, CCDC180, PRPSAP1, RAB11FIP3, ALDH1B1, L3HYPDH, TBC1D32, ARTN, FANCB, TIPARP, EMILIN3, LYPLAL1, CXCL6,
CCNB2, EXOSC2, KCNK7, SEC16A, ZC2HC1B, BCAT2, HSD17B14, FLRT1, DRC9, KLHL34, PPIH, GRK4, SLC4A1, SPEF1, PIK3R4, TMEM160, NDUFA7, KPRP, ROS1, ANGEL2, TBC1D2B, PLEKHM1, SIM1, GALC, VPS54,
KDF1, MARCO, ABHD14A, BAIAP2L2, BACH2, DNAH2, SPATA7, MTMR10, LYPD3, SULT1C2, FREY1, RBM45, CD5L, ADRA2B, COPS7A, BMP3, PLA2G4A, PLA1A, CTBP1, C10orf71, GUCY1B1, MAP3K10, BEND3, GLMP, ABCB4,
GAS2L1, ADAM17, APCS, TMEM38B, SURF6, RAB29, CCNJ, FZD2, AP3B1, GPR142, STXBP2, CADM2, ALOX12B, RNF2, RPAP3, ST3GAL1, CCDC185, CETN3, ETNK2, SERINC4, CTSS, MAPK1, METTL18, PRKCB, NCOA2,
KRTCAP2, FSCN1, TNR, TTLL10, CIMAP1C, TEX36, DNAJC17, NDUFS3, RAMP1, RFX3, SLC25A44, UQCRC1, DCX, TMEM38A, DCP1B, CCT6B, KIF21B, TMEM248, NFATC2IP, TAF7L, NEURL4, PTGS2, ARL6, SPATA31G1, ACOT8,
IMPG1, MORN3, SNRPD2, SIDT1, CLCC1, CCDC134, XKR5, SCNN1G, PGPEP1L, MOS, CNGA1, RCC1L, CXCL16, ZNF790, OR2T8, VPS4A, IFIT1B, PITX3, POGLUT2, GALNT16, ZNF395, TGM6, TFAP2D, POLD2, LSM10,
HDGFL2, RRAS2, TEX46, RD3, EIF4ENIF1, SYCE3, IL18BP, LIG4, CRABP2, PTGR1, CUL5, TRMT1L, OR8D4, TMEM232, PCGF1, ZNF605, GATA5, MCM8, ASB14, TXN2, HMGXB3, HYCC1, TMEM237, ADAMTS6, FJX1,
ZC3H12B, RNF135, PNLIPRP1, MIOS, ANXA13, KIF18A, DDIT4L, TRIM27, MIB1, SLC22A23, H3C15, B3GALT1, TMEM183A, SLC16A3, PIGF, ZBED3, DDN, CYP17A1, ODAM, MYO3B, SLCO6A1, HS2ST1, TTC38, ITGA1, GSTM1,
LANCL2, ENTPD5, JMJD4, ZW10, FILIP1, PUS10, RFX2, CFAP251, PRELID2, PIK3CG, TNFSF8, ARSJ, SHC1, OR10Q1, HSD17B10, NANOS2, MCRS1, TAB2, CLEC4D, ZNF623, TRAM2, ARHGAP30, NFATC1, CPA5, NPAT,
ANAPC13, GPX2, PJA2, SECTM1, VRTN, SERP1, MEIG1, OLA1, MIER2, CSPP1, IL34, TNPO3, GPRASP1, FERMT2, UTP4, VWA3A, ATP8B2, TNFSF15, MDP1, MYPN, EBP, KLRG1, SNTB2, CLDN8, ZC3H10,
C6orf141, RIPK3, MTMR6, SLC25A17, POC1A, PARP9, RALA
